Organism: Homo sapiens
Source: Rat Genome Database disease ontology annotations
Evidence codes: IAGP association of genotype and phenotype

Genes annotated directly (1):
- HEPACAM (hepatic and glial cell adhesion molecule): IAGP from ClinVar; IAGP from OMIM; IAGP from ClinVar PMID:21419380; 2 more

Disease: megalencephalic leukoencephalopathy with subcortical cysts 2A
A megalencephalic leukoencephalopathy with subcortical cysts characterized by infantile-onset macrocephaly and later onset of motor deterioration, with ataxia and spasticity, seizures, cognitive decline of variable severity, white matter abnormalities, including swelling of the cerebral white matter and subcortical cysts that has material basis in homozygous or compound heterozygous mutation in the HEPACAM gene on chromosome 11q24.
Identifier: DOID:0080318
Synonyms: MLC2A
Parent terms: is a autosomal recessive disease; is a megalencephalic leukoencephalopathy with subcortical cysts
